ZNF729 (Homo sapiens): relations recorded in curated interaction databases

ZNF729 interacts with ARHGAP24 (BioGRID) [PMID 36168627].